# protein processing

Organism: Candida parapsilosis CDC317
Source: Gene Ontology annotations
Aspect: biological process
Evidence codes: IEA electronic annotation

Any protein maturation process achieved by the cleavage of a peptide bond or bonds within a protein. Protein maturation is the process leading to the attainment of the full functional capacity of a protein.

Genes annotated directly (1):
- CPAR2_602440 (uncharacterized protein): acts upstream of or within, IEA

Further genes annotated to more specific terms (2):
- CPAR2_703940 (proteinase B)
- KEX2 (kexin)

Identifier: GO:0016485
Synonyms: protein maturation by peptide bond cleavage; protein maturation by peptide bond hydrolysis
Parent terms: is a proteolysis; is a protein maturation
Child terms with annotated genes: protein autoprocessing (1); zymogen activation (1)
